# Piriformis syndrome

Organism: Homo sapiens
Source: Enrichr library Rare Diseases AutoRIF Gene Lists
Set type: genes associated with a disease
Resource: https://amp.pharm.mssm.edu/geneshot/

Genes (18):
- ACR (acrosin)
- AFP (alpha fetoprotein)
- C3 (complement C3)
- CEACAM5 (CEA cell adhesion molecule 5)
- COIL (coilin)
- DAO (D-amino acid oxidase)
- GARS1 (glycyl-tRNA synthetase 1)
- LBP (lipopolysaccharide binding protein)
- MARCO (macrophage receptor with collagenous structure)
- MOS (MOS proto-oncogene, serine/threonine kinase)
- MSC (musculin)
- NMS (neuromedin S)
- NSF (N-ethylmaleimide sensitive factor, vesicle fusing ATPase)
- POLE (DNA polymerase epsilon, catalytic subunit)
- POMC (proopiomelanocortin)
- RAN (RAN, member RAS oncogene family)
- REN (renin)
- SRI (sorcin)
